Organism: Canis lupus familiaris
Source: Gene Ontology annotations
Aspect: molecular function
Further genes annotated only to more specific terms: 721
Evidence codes: IBA biological aspect of ancestor; IEA electronic annotation; ISS sequence or structural similarity

Genes annotated directly (4):
- NUF2 (NUF2 component of NDC80 kinetochore complex): enables, IBA; IEA
- MYC (MYC proto-oncogene, bHLH transcription factor): enables, ISS
- NDUFA9 (NADH:ubiquinone oxidoreductase subunit A9): enables, IBA; IEA
- TSHR (thyroid stimulating hormone receptor): enables, ISS

Genes annotated directly: enables, IEA (135):
- ACD (ACD shelterin complex subunit and telomerase recruitment factor)
- ACTN3 (actinin alpha 3)
- ADM2 (adrenomedullin 2)
- ADRB2 (adrenoceptor beta 2)
- AJAP1 (adherens junctions associated protein 1)
- AMOTL2 (angiomotin like 2)
- ANKRD54 (ankyrin repeat domain 54)
- APC (APC regulator of WNT signaling pathway)
- APOE (apolipoprotein E)
- APPL1 (adaptor protein, phosphotyrosine interacting with PH domain and leucine zipper 1)
- APPL2 (adaptor protein, phosphotyrosine interacting with PH domain and leucine zipper 2)
- ATG101 (autophagy related 101)
- ATM (ATM serine/threonine kinase)
- BAG3 (BAG cochaperone 3)
- CARMIL1 (capping protein regulator and myosin 1 linker 1)
- CAV1 (caveolin 1)
- CAV3 (caveolin 3)
- CBX5 (chromobox 5)
- CCDC146 (coiled-coil domain containing 146)
- CD36 (CD36 molecule)
- CEP131 (centrosomal protein 131)
- CIRSR (corepressor of RBPJ and splicing regulator)
- CLU (clusterin)
- CNGA1 (cyclic nucleotide gated channel subunit alpha 1)
- CNGA2 (cyclic nucleotide gated channel subunit alpha 2)
- CNGA3 (cyclic nucleotide gated channel subunit alpha 3)
- CNGA4 (cyclic nucleotide gated channel subunit alpha 4)
- CNGB1 (cyclic nucleotide gated channel subunit beta 1)
- CNGB3 (cyclic nucleotide gated channel subunit beta 3)
- CNOT12 (CCR4-NOT transcription complex subunit 12)
- CRB2 (crumbs cell polarity complex component 2)
- CRYAB (crystallin alpha B)
- DAG1 (dystroglycan 1)
- DCLRE1B (DNA cross-link repair 1B)
- DDB1 (damage specific DNA binding protein 1)
- DDB2 (damage specific DNA binding protein 2)
- DEPDC5 (DEP domain containing 5, GATOR1 subcomplex subunit)
- DERL3 (derlin 3)
- DET1 (DET1 partner of COP1 E3 ubiquitin ligase)
- DHX34 (DExH-box helicase 34)
- EPHB1 (EPH receptor B1)
- EPHB2 (EPH receptor B2)
- EPOP (elongin BC and polycomb repressive complex 2 associated protein)
- FBLN1 (fibulin 1)
- FBN1 (fibrillin 1)
- FRRS1L (ferric chelate reductase 1 like)
- FZD4 (frizzled class receptor 4)
- FZD5 (frizzled class receptor 5)
- GGA3 (golgi associated, gamma adaptin ear containing, ARF binding protein 3)
- GNB2 (G protein subunit beta 2)
- GNB4 (G protein subunit beta 4)
- GTSF1L (gametocyte specific factor 1 like)
- GTSF2 (gametocyte specific factor 2)
- HCLS1 (hematopoietic cell-specific Lyn substrate 1)
- HELB (DNA helicase B)
- HMBOX1 (homeobox containing 1)
- ING2 (inhibitor of growth family member 2)
- IP6K2 (inositol hexakisphosphate kinase 2)
- IST1 (IST1 factor associated with ESCRT-III)
- ITGA2 (integrin subunit alpha 2)
- KCTD2 (potassium channel tetramerization domain containing 2)
- KCTD5 (potassium channel tetramerization domain containing 5)
- KIF3A (kinesin family member 3A)
- KIF5B (kinesin family member 5B)
- KRAS (KRAS proto-oncogene, GTPase)
- LCA5 (lebercilin LCA5)
- LIN37 (lin-37 DREAM MuvB core complex component)
- LRP1 (LDL receptor related protein 1)
- LZTFL1 (leucine zipper transcription factor like 1)
- MB21D2 (Mab-21 domain containing 2)
- MCM9 (minichromosome maintenance 9 homologous recombination repair factor)
- MCRIP2 (MAPK regulated corepressor interacting protein 2)
- MED1 (mediator complex subunit 1)
- MTOR (mechanistic target of rapamycin kinase)
- NACC2 (NACC family member 2)
- NCK2 (NCK adaptor protein 2)
- NDUFA8 (NADH:ubiquinone oxidoreductase subunit A8)
- NDUFAF2 (NADH:ubiquinone oxidoreductase complex assembly factor 2)
- NOD1 (nucleotide binding oligomerization domain containing 1)
- NOD2 (nucleotide binding oligomerization domain containing 2)
- NSF (N-ethylmaleimide sensitive factor, vesicle fusing ATPase)
- NUMA1 (nuclear mitotic apparatus protein 1)
- PCNA (proliferating cell nuclear antigen)
- PDGFRA (platelet derived growth factor receptor alpha)
- PEX1 (peroxisomal biogenesis factor 1)
- PEX6 (peroxisomal biogenesis factor 6)
- PINK1 (PTEN induced kinase 1)
- PRICKLE1 (prickle planar cell polarity protein 1)
- PRKN (parkin RBR E3 ubiquitin protein ligase)
- PRNP (prion protein)
- PSMG3 (proteasome assembly chaperone 3)
- PTPRF (protein tyrosine phosphatase receptor type F)
- RAD18 (RAD18 E3 ubiquitin protein ligase)
- RAP1A (RAP1A, member of RAS oncogene family)
- RIPK1 (receptor interacting serine/threonine kinase 1)
- RNF5 (ring finger protein 5)
- RPTOR (regulatory associated protein of MTOR complex 1)
- RS1 (retinoschisin 1)
- SAMTOR (S-adenosylmethionine sensor upstream of mTORC1)
- SCAMP5 (secretory carrier membrane protein 5)
- SESN2 (sestrin 2)
- SF3B3 (splicing factor 3b subunit 3)
- SIX2 (SIX homeobox 2)
- SLF1 (SMC5-SMC6 complex localization factor 1)
- SLF2 (SMC5-SMC6 complex localization factor 2)
- SPATA2 (spermatogenesis associated 2)
- STRN (striatin)
- STRN3 (striatin 3)
- STRN4 (striatin 4)
- TBC1D5 (TBC1 domain family member 5)
- TELO2 (telomere maintenance 2)
- TERF2 (telomeric repeat binding factor 2)
- THRA (thyroid hormone receptor alpha)
- TLR2 (toll like receptor 2)
- TRAF2 (TNF receptor associated factor 2)
- TSG101 (tumor susceptibility 101)
- TSSC4 (tumor suppressing subtransferable candidate 4)
- TSSK1 (testis specific serine kinase 1)
- TSSK2 (testis specific serine kinase 2)
- TSSK4 (testis specific serine kinase 4)
- TSSK6 (testis specific serine kinase 6)
- TULP2 (TUB like protein 2)
- ULK1 (unc-51 like autophagy activating kinase 1)
- UPF1 (UPF1 RNA helicase and ATPase)
- USF1 (upstream transcription factor 1)
- UTRN (utrophin)
- VPS28 (VPS28 subunit of ESCRT-I)
- VPS4A (vacuolar protein sorting 4 homolog A)
- WIZ (WIZ zinc finger)
- WRAP53 (WD repeat containing antisense to TP53)
- WRN (WRN RecQ like helicase)
- XPC (XPC complex subunit, DNA damage recognition and repair factor)
- XRCC5 (X-ray repair cross complementing 5)
- XRCC6 (X-ray repair cross complementing 6)
- ZFP36 (ZFP36 ring finger protein)

GO term: protein-containing complex binding
Binding to a macromolecular complex.
Identifier: GO:0044877
Synonyms: protein complex binding
Parent terms: is a binding
Child terms with annotated genes: complement component C1q complex binding (5); type I interferon receptor binding (8); integrin binding (101); collagen binding (43); anaphase-promoting complex binding (9); immunoglobulin binding (13); MHC protein complex binding (18); spectrin binding (15); nucleosome binding (65); G-protein beta/gamma-subunit complex binding (17); mismatch repair complex binding (9); heterotrimeric G-protein binding (4); Fc-gamma receptor I complex binding (1); AP-2 adaptor complex binding (7); AP-1 adaptor complex binding (3); AP-3 adaptor complex binding (14); mediator complex binding (5); BLOC-2 complex binding (1); T cell receptor binding (3); ribonucleoprotein complex binding (126); activin binding (7); actin filament binding (195); NuA4 histone acetyltransferase complex binding (1); TAP complex binding (2); oligosaccharyltransferase complex binding (5); BBSome binding (1); GARP complex binding (1); TSC1-TSC2 complex binding (2); fibrinogen binding (5); proteasome binding (13); dynein complex binding (19); protein-lipid complex binding (17); Arp2/3 complex binding (11); IkappaB kinase complex binding (1); Sec61 translocon complex binding (1); P-TEFb complex binding (2); intraciliary transport particle A binding (1); intraciliary transport particle B binding (5); NuRD complex binding (3); mitochondrial proton-transporting ATP synthase complex binding (1); mRNA cap binding complex binding (1); BAT3 complex binding (4); beta-catenin destruction complex binding (1); TORC2 complex binding (1); proteasome regulatory particle binding (1); retromer complex binding (5); CCR4-NOT complex binding (4)
